GO term: epinephrine secretion
Species: Rattus norvegicus
Database: Gene Ontology annotations
Description: The regulated release of epinephrine by a cell. Epinephrine is a catecholamine hormone secreted by the adrenal medulla and a neurotransmitter, released by certain neurons and active in the central nervous system.
Identifier: GO:0048242
Synonyms: adrenaline secretion
Parent terms: is a catecholamine secretion
Aspect: biological process
Evidence codes: IBA biological aspect of ancestor; ISO sequence orthology

Genes annotated directly (2):
- Ly6e (lymphocyte antigen 6 family member E): acts upstream of or within, ISO
- Vip (vasoactive intestinal peptide): involved in, IBA
